Set: PMC4893630-srep27357-s4.xls-IP Up Regulated B2-Unnamed 8
Species: Homo sapiens
Database: Enrichr library Rummagene signatures
Study: PMC4893630
Set type: gene sets mined from supplementary tables of open-access papers
Resource: https://rummagene.com/

Labelled up (10):
GATA4, KITLG, NAAA, NEUROD4, NTRK3, OPRK1, POT1, PPARG, THAP4, TSC2
